Organism: Mus musculus
Source: miEAA, GO Annotations indirect mature

microRNAs (4):
- mmu-miR-133b-3p
- mmu-miR-465c-3p
- mmu-miR-465b-3p
- mmu-miR-465a-3p

microRNA set: granulosa cell differentiation (GO:0060014)
